# wfdc8

Organism: Homo sapiens
Source: Harmonizome dataset GeneRIF Biological Term Annotations
Set type: biological term
Association: gene-biological term associations from literature-supported statements describing functions of genes
Measurement: association by literature curation

WAP four-disulfide core domain 8. This gene encodes a member of the WAP-type four-disulfide core (WFDC) domain family. The WFDC domain, or WAP signature motif, contains eight cysteines forming four disulfide bonds at the core of the protein, and functions as a protease inhibitor. The encoded protein contains a Kunitz-inhibitor domain, in addition to three WFDC domains. Most WFDC genes are localized to chromosome 20q12-q13 in two clusters: centromeric and telomeric. This gene belongs to the telomeric cluster. Two alternatively spliced transcript variants have been found for this gene, and they encode the same protein. [provided by RefSeq, Jul 2008] (NCBI Entrez Gene Database, 90199)

Genes (2):
- WFDC8 (WAP four-disulfide core domain 8)
- SPINT4 (serine peptidase inhibitor, Kunitz type 4)
